# sphingomyelin phosphodiesterase D activity

Organism: Canis lupus familiaris
Source: Gene Ontology annotations
Aspect: molecular function
Evidence codes: IBA biological aspect of ancestor; IEA electronic annotation

Catalysis of the reaction: H2O + sphingomyelin = ceramide 1-phosphate + choline + H+.

Genes annotated directly (1):
- SMPD4 (sphingomyelin phosphodiesterase 4): enables, IEA; IBA

Identifier: GO:0050290
Parent terms: is a sphingomyelin phosphodiesterase activity
